Organism: Homo sapiens
Source: Enrichr library Rummagene transcription factors
Set type: gene sets mined from supplementary tables of open-access papers
Resource: https://rummagene.com/

Genes (40):
- ABCA7 (ATP binding cassette subfamily A member 7)
- BAG2 (BAG cochaperone 2)
- CACYBP (calcyclin binding protein)
- CCT2 (chaperonin containing TCP1 subunit 2)
- CCT3 (chaperonin containing TCP1 subunit 3)
- CCT4 (chaperonin containing TCP1 subunit 4)
- CCT7 (chaperonin containing TCP1 subunit 7)
- CCT8 (chaperonin containing TCP1 subunit 8)
- CIAO2B (cytosolic iron-sulfur assembly component 2B)
- CIAPIN1 (cytokine induced apoptosis inhibitor 1)
- CLIC4 (CLIC family member 4)
- HSPA4 (heat shock protein family A (Hsp70) member 4)
- HSPA8 (heat shock protein family A (Hsp70) member 8)
- IVNS1ABP (influenza virus NS1A binding protein)
- LDLR (low density lipoprotein receptor)
- LRRC59 (leucine rich repeat containing 59)
- MAPK14 (mitogen-activated protein kinase 14)
- MMP11 (matrix metallopeptidase 11)
- MMP15 (matrix metallopeptidase 15)
- MRPL44 (mitochondrial ribosomal protein L44)
- MRPL58 (mitochondrial ribosomal protein L58)
- MTDH (metadherin)
- NCALD (neurocalcin delta)
- NUP93 (nucleoporin 93)
- OAZ1 (ornithine decarboxylase antizyme 1)
- PGK1 (phosphoglycerate kinase 1)
- PLA2G6 (phospholipase A2 group VI)
- PPME1 (protein phosphatase methylesterase 1)
- PRMT5 (protein arginine methyltransferase 5)
- PSMB3 (proteasome 20S subunit beta 3)
- RANGAP1 (Ran GTPase activating protein 1)
- SF3B2 (splicing factor 3b subunit 2)
- SLC35F6 (solute carrier family 35 member F6)
- SMARCD2 (SWI/SNF related BAF chromatin remodeling complex subunit D2)
- STIP1 (stress induced phosphoprotein 1)
- TIAL1 (TIA1 cytotoxic granule associated RNA binding protein like 1)
- TM9SF4 (transmembrane 9 superfamily member 4)
- TSLIG3A (tRNA splicing ligase complex subunit 3A)
- WNK1 (WNK lysine deficient protein kinase 1)
- ZNF451 (zinc finger protein 451)

Gene list: PMC9136613-mmc2.xlsx-Supplementary Table S1B-Supplementary Table S1B PRECOG Survival Score For HSF1 Targets In The OS Dataset GSE16091 HSF1
Study: PMC9136613, GSE16091
